Proteus-like syndrome
Homo sapiens, GenCC gene-disease validity submissions

Identifier: MONDO:0017571

Genes (1):
- PTEN (phosphatase and tensin homolog): supportive (autosomal dominant, Orphanet) PMID:10749983 PMID:20301661
